Transcription factor: NFE2 (nuclear factor, erythroid 2)
Species: Homo sapiens
Database: ChEA3 tissue library, upper GI
Content: genes co-expressed with the factor in samples of this tissue

Co-expressed genes (300):
HBD, TAL1, MIMS2, SNCA, BPGM, GUK1, HBQ1, XK, BNIP3L, GYPB, SLC38A5, GYPC, OR4K11P, SLC35G6, OPN5, CEACAMP3, TPTE2P3, NAA11, SLC25A37, AHSP, BLVRB, RP11-249L12.1, RPL17P19, GPX1, AP1B1P1,
SHC1P2, HBBP1, HAGH, FECH, GMPR, RP3-476K8.4, HBB, ZSCAN23, HBM, NPM1P36, SLC25A39, RP11-959F10.5, DEFB124, OAZ1, ALAS2, RPL23AP8, GALNT9, GLRX5, IL3, GYPA, PHOSPHO1, MPP1, STRADB, WDR45, STXBP6,
STXBP3, TENT5C, SMIM1, RP11-96L14.7, BHLHE22, SLC4A1, FAM217B, RPL7P47, PPP1R42, RP1-223H12.5, BCORP1, NTRK1, RBBP8, TSNARE1, NHSL1, UBTFL11, GJD4, SELENBP1, RGS10, HBG1, PDCD10, CH17-258A22.4, WDR26, TPTE2P2, TMCC2,
TANK, ARG1, SHISA2, MARCHF8, ARL4A, NCOA4, GALNT18, CR1L, ALDH1L1, BCL2L1, EPB42, HAUS3, GHR, RHAG, HEMGN, RP11-119H12.1, ZNF740, RP11-484L7.2, BSG, SLC14A1, HOXD10, MYO1H, RNF11, TRIM58, RP11-352E6.2,
ENTPD8, SERPINI1, FIS1, OSBP2, ELOF1, HMBS, GRWD1, FEZ2, ELOC, SMIM19, CCNO, PRDX2, FGFR1OP2, RUNDC3A, LYL1, YPEL4, ZNF865, ANK1, NF1P9, KLF1, TRAF6, EEF1AKMT1, ZEB1, KRT90P, RP11-1084J3.1,
NRBF2P3, SPDYE22P, KRTAP5-7, PRDM13, NTAN1P3, C11orf21, GPX1P1, EEF1DP4, DNAAF11, VENTX, PAICSP4, TRMT112P6, ACSM4, PPIAP31, UROD, SPMIP3, AC104389.1, GLB1L2, SPACA3, PRORY, ATP1A4, RP11-453D16.2, HPS1, R3HDM4, HBG2,
HADHAP1, ABHD17A, SLC1A1, BCL2L2-PABPN1, PSMB3, RAB9B, LPIN2, RP11-32P22.1, GAPDHP76, PNLIPRP1, STAU1, ISCA1, AC002543.2, MED15P9, CICP11, ECSIT, GON7, CABCOCO1, RBX1, PIM1, NEUROD2, DMRT2, FAM50A, TMPRSS9, GNGT2,
C2orf15, ADCY10P1, BPIFC, CRYZ, CCNDBP1, FAXDC2, MRPS27, ANKS3, C9orf78, RWDD4P2, NLRC3, PCDHGA5, ZNF577, EIF5, RSPH1, FRMD4B, RCVRN, WFS1, TSPAN32, RAB23, GSTO2, NCAM2, ZNF251, TBC1D8, CTD-3092A11.3,
ALOX12P2, HBA1, PLEK2, HMGN5, KRT26, DRC1, NAB2, CPEB4, LYRM4, MAP2K3, RP11-386I23.1, DCAF12, AMY1A, RP11-1035H13.3, HMOX2, GCM1, SLC2A1, NDEL1, HBA2, RP11-266L9.1, RSAD2, ST8SIA1, TRPV2, AIG1, AC144530.1,
TESC, MOGAT1, RUNX2, M1AP, ZBTB8A, PATZ1, TRIM60P18, NOX1, PDZD11, ATG4A, RUVBL2, HOOK3, RP11-428L21.2, TUBB8, RBM38, RP4-665N4.4, KEL, RAB2B, USP9YP4, DPCD, FAM204A, DYRK3, ANKRD26P1, MYL4, MAP1LC3B,
FAM217A, SLC22A5, SHISA5, IL17D, RP11-7G12.1, RP11-195F19.5, KCNJ10, ACAD11, HFM1, AC004556.1, MXI1, CASTOR3P, SCAMP2, NUBP1, CYP4X1, CPOX, ZNF774, CLEC4E, PAX5, GPR146, TMEM236, HADHB, ODAD2, RIPOR3, TMEM200B,
SIGLEC12, CHRAC1, MIPEP, E2F2, CTD-2369P2.10, PIAS2, RP11-341D18.2, RP1-130L23.1, GATA1, ADIPOQ, SWSAP1, NARF, ANKRD55, YBX3, CD46P1, CA1, BOLA2, TSPAN5, PNKD, TCL1A, SGSM3, PMAIP1, GNG11, ABC13-47656900H15.1, GPC2
